Set: NU7441
Species: Homo sapiens
Database: KEA3, KinomeScan library
Content: kinases bound by a drug in KINOMEscan assays

Kinases bound (16):
- ABL1 (ABL proto-oncogene 1, non-receptor tyrosine kinase)
- BMPR2 (bone morphogenetic protein receptor type 2)
- GSK3B (glycogen synthase kinase 3 beta)
- IRAK3 (interleukin 1 receptor associated kinase 3)
- MAK (male germ cell associated kinase)
- MK09
- MTOR (mechanistic target of rapamycin kinase)
- PIK3C2B (phosphatidylinositol-4-phosphate 3-kinase catalytic subunit type 2 beta)
- PIK3C2G (phosphatidylinositol-4-phosphate 3-kinase catalytic subunit type 2 gamma)
- PIK3CA (phosphatidylinositol-4,5-bisphosphate 3-kinase catalytic subunit alpha)
- PIK3CB (phosphatidylinositol-4,5-bisphosphate 3-kinase catalytic subunit beta)
- PIK3CD (phosphatidylinositol-4,5-bisphosphate 3-kinase catalytic subunit delta)
- PIK3CG (phosphatidylinositol-4,5-bisphosphate 3-kinase catalytic subunit gamma)
- PKNB
- RIOK2 (RIO kinase 2)
- ULK1 (unc-51 like autophagy activating kinase 1)
